nucleoside triphosphate diphosphatase activity
Saccharomyces cerevisiae S288C, Gene Ontology annotations

Catalysis of the reaction: a nucleoside triphosphate + H2O = a nucleotide + H+ + diphosphate.

Identifier: GO:0047429
Synonyms: nucleoside-triphosphate diphosphatase activity; nucleoside-triphosphate diphosphohydrolase activity; nucleoside-triphosphate pyrophosphatase activity
Parent terms: is a pyrophosphatase activity
Child terms with annotated genes: dUTP diphosphatase activity (2); 8-oxo-7,8-dihydroguanosine triphosphate pyrophosphatase activity (1); dATP diphosphatase activity (2); 8-oxo-7,8-dihydrodeoxyguanosine triphosphate pyrophosphatase activity (1); dITP diphosphatase activity (2); dGTP diphosphatase activity (1); dTTP diphosphatase activity (2); GTP diphosphatase activity (1); ITP diphosphatase activity (1); UTP diphosphatase activity (2); XTP diphosphatase activity (1); dCTP diphosphatase activity (1); 2-hydroxy-dATP hydrolase activity (1)
Aspect: molecular function
Evidence codes: IBA biological aspect of ancestor; IDA direct assay; IEA electronic annotation; IGI genetic interaction; IMP mutant phenotype

Genes annotated directly (5):
- PHO5 (acid phosphatase PHO5): enables, IGI with NPP1 PMID:16278456; IGI with NPP2 PMID:16278456; IMP PMID:16278456
- HAM1 (nucleoside triphosphate pyrophosphohydrolase HAM1): enables, IEA
- YOR111W (nucleotide diphosphatase): enables, IEA; IBA
- NPP1 (nucleotide diphosphatase/phosphodiesterase NPP1): enables, IDA PMID:16278456; IGI with PHO5 PMID:16278456; IGI with NPP2 PMID:16278456; IMP PMID:16278456; 2 more
- NPP2 (nucleotide diphosphatase/phosphodiesterase NPP2): enables, IDA PMID:16278456; IGI with PHO5 PMID:16278456; IGI with NPP1 PMID:16278456; IMP PMID:16278456; 2 more

Further genes annotated to more specific terms (2):
PCD1, DUT1
